# cell cycle progression: decreased (sodium chloride)

Organism: Saccharomyces cerevisiae S288C
Source: Saccharomyces Genome Database phenotype annotations

Genes whose perturbation gives this phenotype (1):
- SSK2 (mitogen-activated protein kinase kinase kinase SSK2): null, classical genetics, accumulation of large-budded cells (49% vs 18% in wt after two hours) with a cell separation defect  PMID:12181352

Parent terms: is a cell cycle progression: decreased
